Organism: Saccharomyces cerevisiae S288C
Source: Saccharomyces Genome Database phenotype annotations

Genes whose perturbation gives this phenotype (5):
- ASC1 (40S ribosomal protein RACK1 ASC1): null, classical genetics PMID:16362369
- BUD6 (formin-mediated actin nucleation enhancer): null, classical genetics PMID:16362369
- CIN8 (kinesin motor protein CIN8): null, classical genetics PMID:16362369
- JNM1 (Jnm1p): null, classical genetics PMID:16362369
- SMI1 (Smi1p): null, classical genetics PMID:16362369

Phenotype: resistance to chemicals: absent (sodium dodecyl sulfate)
Parent terms: is a resistance to chemicals: absent
